microRNA set: LINC00174
Species: Homo sapiens
Database: miEAA, NPInter mature

microRNAs (1):
- hsa-miR-106a-3p
